# DNA repair complex

Organism: Xenopus laevis
Source: Gene Ontology annotations
Aspect: cellular component
Evidence codes: IDA direct assay

A protein complex involved in DNA repair processes including direct reversal, base excision repair, nucleotide excision repair, photoreactivation, bypass, double-strand break repair pathway, and mismatch repair pathway.

Genes annotated directly (1):
- xpa.L (xeroderma pigmentosum, complementation group A L homeolog): part of, IDA PMID:11772010

Further genes annotated to more specific terms (2):
- xrcc4.L (X-ray repair complementing defective repair in Chinese hamster cells 4 L homeolog)
- prkdc.L (protein kinase, DNA-activated, catalytic subunit L homeolog)

Identifier: GO:1990391
Synonyms: DNA damage repair complex
Parent terms: is a catalytic complex
Child terms with annotated genes: nonhomologous end joining complex (2)
